Gene set: Candidiasis
Species: Homo sapiens
Database: Harmonizome dataset DisGeNET Gene-Disease Associations
Description: An opportunistic mycosis that involves fungal infection of the mouth, throat, skin, scalp, vagina, fingers, nails, bronchi, lungs, heart and brain by Candida species, of which Candida albicans is the most common. Systemic Candida infections are usually confined to severely immunocompromised persons. (Human Disease Ontology, DOID_1508)
Link: https://www.disgenet.org/browser/0/1/0/C0006840
Set type: disease
Association: gene-disease associations curated from genetic association studies
Measurement: genetic association by data aggregation from genome-wide association and other genetic association studies

Genes (93):
ADAM10 ADAM17 ADM AIRE ALB ANPEP APCS BCR CAP1 CARD9 CCL2 CCL28 CDR2 CEACAM1 CHEK1 CLEC7A CSF2 CSF3 CSH1 CSH2 CX3CR1 CYP51A1 DDX43 DECR1 DEFB1
DEFB103A DEFB103B DEFB4A DEFB4B EGF EGFR ELK3 ELK4 ERCC8 FUT2 HSPA4 HSPA8 HSPA9 IL10 IL10RB IL12RB1 IL15 IL17A IL17F IL17RA IL17RC IL1B IL22 IL23A IL4
INPP5D IRS4 LAT2 LGALS3 LRRC7 LRRCC1 MBL2 MPO MT-CYB MYD88 NAT1 NAT2 NOD2 NR4A3 NUDT11 PLB1 PLCG2 PPIG PRB3 PSAP PTPRH RASGRF1 RFX2 RORC S100A1
S100B SCLT1 SETD1A SH2D1A SIRT3 SLC5A2 SLPI SRGN STAT1 STAT3 SYK TGFA TLR1 TNF TOR1AIP1 TRAF3 TRAF3IP2 YME1L1
